Gene list: GOMF_PROTEIN_RNA_ADAPTOR_ACTIVITY
Species: Mus musculus
Database: MSigDB 2026.2.Mm, GO molecular function
Description: protein-RNA adaptor activity
Exact source: GO:0140517

Members (44):
Ythdf2, Ythdc1, Tia1, Srsf3, Zfp36l3, Fmr1, Hnrnpa2b1, Thumpd1, Zfp36, Sh3bgrl, Fyttd1, Prrc2a, Igf2bp3, Elavl4, Hnrnpc, Qki, Elavl2, Igf2bp1, Elavl1, Mterf4, Lin28a, Smarca5, Rc3h1, Zfp36l2, Elavl3,
Alyreffm1, Ythdf1, Rc3h2, Csde1, Alyref, Zfp598, Ythdf3, Zc3hav1, C1qbp, Alyreffm3, Ybx1, Ythdc2, Dgcr8, Zfp36l1, Tial1, Alyref2, Prrc2b, Rbm33, Igf2bp2
